Organism: Macaca mulatta
Source: Gene Ontology annotations
Aspect: biological process
Evidence codes: IEA electronic annotation; ISS sequence or structural similarity

Genes annotated directly (2):
- SOX8 (SRY-box transcription factor 8): involved in, IEA
- SOX9 (SRY-box transcription factor 9): involved in, IEA; ISS

GO term: renal vesicle induction
Signaling at short range between cells of the ureteric bud terminus and the kidney mesenchyme that positively regulates the formation of the renal vesicle.
Identifier: GO:0072034
Synonyms: nephron induction; positive regulation of nephron formation
Parent terms: is a developmental induction; is a positive regulation of kidney development; is a positive regulation of animal organ morphogenesis; is a positive regulation of morphogenesis of an epithelium
Regulates: positively regulates renal vesicle formation
